microRNA set: PAIP2B
Species: Homo sapiens
Database: miEAA, miRTarBase mature

microRNAs (29):
hsa-miR-1238-3p, hsa-miR-1266-3p, hsa-miR-136-5p, hsa-miR-150-5p, hsa-miR-186-3p, hsa-miR-205-5p, hsa-miR-3123, hsa-miR-3183, hsa-miR-3667-3p, hsa-miR-3692-3p, hsa-miR-3938, hsa-miR-4287, hsa-miR-4685-3p, hsa-miR-4723-3p, hsa-miR-489-3p, hsa-miR-498-5p, hsa-miR-6715a-3p, hsa-miR-6747-3p, hsa-miR-6752-3p, hsa-miR-6777-3p, hsa-miR-6778-3p, hsa-miR-6780a-3p, hsa-miR-6791-3p, hsa-miR-6829-3p, hsa-miR-6832-3p,
hsa-miR-6836-3p, hsa-miR-6881-3p, hsa-miR-7111-3p, hsa-miR-7152-5p
